# PMC2443667__F1

Organism: Homo sapiens
Source: Harmonizome dataset PFOCR Pathway Figure Associations 2024
Set type: pathway
Association: protein-pathway associations extracted from figures in published literature
Measurement: association by literature curation

Connections between the SAM cycle, transsulfuration pathway, and glutathione production (Pathway Figure Optical Character Recognition, )

Genes (10):
AHCY BHMT CBS CTH GCLC GCLM GSS MAT2A MAT2B MTR

Study: PMC2443667
Link: https://pfocr.wikipathways.org/figures/PMC2443667__F1.html
